Set: KEGG_MEDICUS_REFERENCE_ANTEROGRADE_DENDRITE_TRANSPORT_KINESIN_4
Species: Homo sapiens
Database: MSigDB 2026.2.Hs, KEGG MEDICUS pathways
Description: Pathway Definition from KEGG: KIF21 == (TUBA+TUBB). Anterograde dendrite transport, Kinesin-4. Pathway ID: N01843. Pathway type: Reference. Pathway class: nt06541 Cytoskeleton in neurons.
Exact source: N01843

Members (19):
KIF21A KIF21B TUBA1A TUBA1B TUBA1C TUBA3C TUBA3D TUBA3E TUBA4A TUBA8 TUBB TUBB1 TUBB2A TUBB2B TUBB3 TUBB4A TUBB4B TUBB6 TUBB8
